GO Biological Process Annotations 2015
Organism: Homo sapiens
Source: Harmonizome

AURKA, KIF11, KIF3B, NDE1, NDEL1 (mitotic centrosome separation; Separation of duplicated centrosome components at the beginning of mitosis. The centriole pair within each centrosome becomes part of a separate microtubule organizing center that nucleates a radial array of microtubules called an aster. The two asters move to opposite sides of the nucleus to form the two poles of the mitotic spindle. (Gene Ontology, GO_0007100))
CBLB, CD3E, FOXP3, ITCH (positive regulation of lymphocyte anergy; Any process that activates or increases the frequency, rate, or extent of lymphocyte anergy. (Gene Ontology, GO_0002913))
PRKN, XIAP (regulation of protein linear polyubiquitination; Any process that modulates the frequency, rate or extent of protein linear polyubiquitination. (Gene Ontology, GO_1902528))
SERPINB9, SPON2 (mast cell mediated immunity; Any process involved in the carrying out of an immune response by a mast cell. (Gene Ontology, GO_0002448))
GLI2 (floor plate formation; The formation of a ventral region of glial cells in the neural tube that provides inductive signals for the specification of neuronal cell types. The floor plate is evident at the ventral midline by the neural fold stage. (Gene Ontology, GO_0021508))
RELN (spinal cord patterning; The regionalization process that regulates the coordinated growth and establishes the non-random spatial arrangement of the spinal cord. (Gene Ontology, GO_0021511))
AWAT2, FAR1 (wax biosynthetic process; The chemical reactions and pathways resulting in the formation of wax, which includes C16 and C18 fatty acids. (Gene Ontology, GO_0010025))
BECN1, TRAPPC8 (cvt pathway; A constitutive biosynthetic process that occurs under nutrient-rich conditions, in which two resident vacuolar hydrolases, aminopeptidase I and alpha-mannosidase, are sequestered into vesicles; these vesicles are transported to, and then fuse with, the vacuole. This pathway is mostly observed in yeast. (Gene Ontology, GO_0032258))
AXIN1, FRS2, PROX1 (optic placode formation; The initial developmental process that will lead to the formation of an eye. (Gene Ontology, GO_0001743))
HSPA6, RBBP7 (cellular heat acclimation; Any process that increases heat tolerance of a cell in response to high temperatures. (Gene Ontology, GO_0070370))
ADA (purine deoxyribonucleoside catabolic process; The chemical reactions and pathways resulting in the breakdown of any one of a family of organic molecules consisting of a purine base covalently bonded to a sugar deoxyribose (a deoxyribonucleoside). (Gene Ontology, GO_0046124))
BDNF, CRH, MDM2, OXT, TH (response to ether; Any process that results in a change in state or activity of a cell or an organism (in terms of movement, secretion, enzyme production, gene expression, etc.) as a result of a ether stimulus. (Gene Ontology, GO_0045472))
DNM1L (dynamin polymerization involved in mitochondrial fission; The process of creating dynamin polymers, compounds composed of a large number of dynamin monomers around a lipid tube of a dividing mitochondrion. Dynamin polymers form around lipid tubes and contribute to membrane fission. (Gene Ontology, GO_0003374))
GATA1, RUVBL2, ZFPM1 (dsdna loop formation; The formation and maintenance of DNA loops that juxtapose separated regions on the same dsDNA molecule. (Gene Ontology, GO_0090579))
RNF31, TNIP2 (cd40 signaling pathway; A series of molecular signals initiated by the binding of the cell surface receptor CD40 to one of its physiological ligands, and ending with regulation of a downstream cellular process, e.g. transcription. (Gene Ontology, GO_0023035))
PTPN2 (regulation of interleukin-2-mediated signaling pathway; Any process that modulates the frequency, rate or extent of interleukin-2-mediated signaling pathway. (Gene Ontology, GO_1902205))
EXOSC10, EXOSC2, EXOSC3, EXOSC9 (nuclear ncrna surveillance; The set of processes involved in identifying and degrading defective or aberrant ncRNAs within the nucleus. (Gene Ontology, GO_0071029))
HPS4 (positive regulation of eye pigmentation; Any process that activates or increases the frequency, rate or extent of establishment of a pattern of pigment in the eye of an organism. (Gene Ontology, GO_0048075))
ACOD1, TNFAIP3 (tolerance induction to lipopolysaccharide; Tolerance induction directed at lipopolysaccharide antigens. (Gene Ontology, GO_0072573))
CACNA1C, DMTN (calcium-mediated signaling using extracellular calcium source; A series of molecular signals in which a cell uses calcium ions imported from an extracellular source to convert a signal into a response. (Gene Ontology, GO_0035585))
GDF3, NODAL, NTF4, PAX6, SHH, SMAD4 (formation of anatomical boundary; The process in which the limits of an anatomical structure are generated. An anatomical structure is any biological entity that occupies space and is distinguished from its surroundings. Anatomical structures can be macroscopic such as a carpel, or microscopic such as an acrosome. (Gene Ontology, GO_0048859))
CRY1, CRY2 (cellular response to blue light; Any process that results in a change in state or activity of a cell (in terms of movement, secretion, enzyme production, gene expression, etc.) as a result of a blue light stimulus. Blue light is electromagnetic radiation with a wavelength of between 440 and 500nm. (Gene Ontology, GO_0071483))
APOC2, APOE, CETP, LCAT, LIPC, LPL (very-low-density lipoprotein particle remodeling; The acquisition, loss or modification of a protein or lipid within a very-low-density lipoprotein particle, including the hydrolysis of triglyceride by hepatic lipase or lipoprotein lipase and the subsequent loss of free fatty acid. (Gene Ontology, GO_0034372))
MYH11, TCAP, TTN (skeletal muscle myosin thick filament assembly; The aggregation, arrangement and bonding together of proteins to form the myosin-based thick filaments of myofibrils in skeletal muscle. (Gene Ontology, GO_0030241))
ATE1, LIAT1 (protein arginylation; The conjugation of arginine to the N-terminal aspartate or glutamate of a protein; required for the degradation of the protein via the ubiquitin pathway. (Gene Ontology, GO_0016598))
ADK, AK9, CMPK2, DTYMK, TBPL1, TYMS (deoxyribonucleoside triphosphate biosynthetic process; The chemical reactions and pathways resulting in the formation of a deoxyribonucleoside triphosphate, a compound consisting of a nucleobase linked to a deoxyribose sugar esterified with triphosphate on the sugar. (Gene Ontology, GO_0009202))
EPHX2 (stilbene catabolic process; The chemical reactions and pathways resulting in the breakdown of stilbenes, a class of polyketide compounds formed from cinnamic acid and three molecules of malonyl CoA. (Gene Ontology, GO_0046272))
OTUD6A, YOD1 (protein k27-linked deubiquitination; A protein deubiquitination process in which a K27-linked ubiquitin chain, i.e. a polymer of ubiquitin formed by linkages between lysine residues at position 27 of the ubiquitin monomers, is removed from a protein. (Gene Ontology, GO_1990167))
NOD2, S100A8, S100A9, TNFSF4, TUSC2 (chemokine production; The appearance of a chemokine due to biosynthesis or secretion following a cellular stimulus, resulting in an increase in its intracellular or extracellular levels. (Gene Ontology, GO_0032602))
DAB1, LHX1, OLIG3, RELN (motor neuron migration; The orderly movement of a motor neuron from one site to another. A motor neuron is an efferent neuron that passes from the central nervous system or a ganglion toward or to a muscle and conducts an impulse that causes movement. (Gene Ontology, GO_0097475))
